# Hyperparathyroidism

Organism: Homo sapiens
Source: Harmonizome dataset DISEASES Text-mining Gene-Disease Association Evidence Scores 2025
Set type: disease
Association: gene-disease associations from automated text-mining of biomedical literature
Measurement: association by text-mining

A parathyroid gland disease characterized by an overactivity of the parathyroid glands, leading to an excess of parathyroid hormone in the body. (Human Disease Ontology, DOID_13543)

Genes (545):
PTH, CASR, FGF23, MEN1, CDC73, BGLAP, KL, PTHLH, ALB, CYP27B1, TNFSF11, RET, SOST, CYP24A1, GCM2, TNFRSF11B, GC, EPO, AP2S1, PHEX, PTH1R, REN, ACP5, SLC34A3, GAST,
SLC34A1, EMP1, INS, MGP, IGF1, AHSG, CYP2R1, CRP, TRPV5, GNA11, TRPV6, RUNX2, PRL, CDKN1B, SPP1, DMP1, ALPL, ACE, IL6, ATP4A, ATP12A, CYP27A1, POMC, GALNT3, CHGA,
ENPP1, MEPE, SST, DKK1, SLC20A2, SP7, TNF, FGFR1, AGT, FGF7, CTNNB1, S100G, FGF3, FGF16, GNAS, FGF22, FGF17, CTSK, FGF6, FGF20, FGF18, FGF9, FGF5, LEP, FGF8,
GCG, CTR9, FGF4, FGF10, LRP5, ESR1, CCND1, PPY, SCT, B2M, IL1B, TG, LEO1, CLDN16, BMP2, COL1A2, APOM, LRP2, TGFB1, NR0B2, GHRH, NF1, PTH2R, CST3, SLC34A2,
TMEM127, SDHD, ALPG, IL1A, CDKN2C, ALPI, IBSP, HAMP, CYP19A1, GPT, ADIPOQ, CLDN14, ALPP, KCNJ1, DNAH8, VIP, SYP, WNT10B, CLDN19, NR3C2, ANKH, PRKAR1A, SDHB, PRKACB, FGFR4,
PRKACG, RTF1, PRKACA, SH3BP2, MSX2, AVP, SLC20A1, PTH2, CALB1, TRPM6, GPRC6A, MTOR, NPPB, FAM20C, SLC5A2, NFATC1, SLC12A1, SFRP4, CEACAM5, SHBG, SDHAF2, ADH1A, COL1A1, CUBN, FNDC5,
JUND, SDHA, AKT1, SLC12A3, BMP7, CYP3A4, TNFRSF11A, PRUNE2, NPPA, IFNG, AIP, SPARC, CD4, CSH1, CLCN5, TP53, CSH2, HRH2, IL17A, TGFA, FDPS, IL10, ADCK1, GAPDH, GHRL,
MSTN, STX16, SPINK1, SDHC, UMOD, GH1, PPARG, PXDN, PXDNL, TCHP, MAPK3, EDN1, GNRH1, LRP6, IGFBP3, PHOSPHO1, TTR, PIK3CA, GNAQ, CCL2, TGM2, GPR101, LGALS3, UCMA, EGLN1,
CKM, ENO2, ELN, NTRK1, CTRC, CKB, GDNF, CKMT2, CKMT1B, ZFX, SSTR2, PCNA, GH2, TPO, AQP2, FOS, SDF4, FXYD2, ATP2B1, F2, FGFR3, HNF1B, CLCN7, SLC9A3, FN1,
PIK3CG, CSF1, PIK3CD, FGF2, GPT2, NFKB1, CFTR, CXCL8, CLCNKB, PYY, LDLR, PIK3CB, ACTB, CALCR, LCN2, CDKN1A, IGF2, GHR, CD8A, CDKN3, ADH4, MYC, IL11, IL2, NCAM1,
BMP4, DHCR7, NOMO3, KIT, PPIG, NOMO2, WNK4, MMP9, NOMO1, APOE, IL4, SERPINE1, GATA3, UCHL1, NOS3, JUN, CD34, KHDRBS3, BSND, CALM3, NKX2-1, EGLN3, GGCX, INSR, RNF20,
CDKN2B, AGXT, AGTR1, EGLN2, SRC, FGF13, MAX, TRH, CREB1, TRPC6, LPL, PAX8, CALML6, CALML4, CALML3, GSK3B, ABCC6, CALML5, TAF8, EGFR, RGS14, XDH, PRSS1, APOB, GLP1R,
CAMP, ARRB2, CRH, CD68, SLC13A2, COL4A3, USP6, CYP11B2, ARMC5, SMAD3, H3-3B, TSHR, OCRL, FURIN, FRZB, ESPN, PSPN, PNMT, NR4A2, HIF1A, THRAP3, ARRB1, HRAS, ADAM17, EPOR,
NR1I2, PTGS2, PLPPR4, WNT3A, MYH14, CD40LG, BRAF, XPR1, ALK, DPP4, EPAS1, PECAM1, KLK3, IL18, EGF, PTPRC, DCSTAMP, VCAM1, BCL2, HMGCR, KCNJ5, GNPTAB, CA2, F3, RTP2,
CHSY3, GIP, TAC1, CDKN2A, RETN, HNRNPD, TCIRG1, GPX7, EZH2, GPX6, GPX5, AIRE, SLC25A18, BAAT, SAMD9, SLC26A6, GPX8, FBXO32, ZNF410, ATP6V1B1, GPX3, GPX2, RETNLB, IFNA16, IFNA7,
IFNA8, IFNA10, IFNA14, HIC1, IFNA21, WNT16, IFNA5, ANKS6, IFNA4, IFNA2, CCK, IFNA6, SOX9, APOA1, IFNA13, PIK3C3, RNF40, SFRP1, SSTR5, MAFB, TRPM7, PLPPR3, IFNA17, ARTN, EGR1,
RHOA, MMP13, WT1, ACE2, SMAD2, AVPR2, DICER1, LEPR, ADH1B, CASP3, CCR5, NPY, PRDM2, TRPV4, PTEN, KIF1B, BMP6, KRAS, PDGFRB, UCP1, KDR, SLC2A9, KCNA3, TBX1, CSDE1,
HAVCR1, AMBP, CLDN2, CSF1R, SIRT1, GRM1, HNF4A, CDH17, IFNA1, CCN2, FGF21, STAT3, NRTN, FGF19, BSPRY, PTRH2, LPA, BRCA2, RASSF1, TAGLN, FOXN3, MME, TCF4, FH, ICAM1,
TRAF6, POSTN, PAX5, ESR2, CHKA, GRHPR, TH, NPHS1, TPM3, CP, IAPP, NRAS, LOX, GNA12, VWF, TLR4, SGK1, KLB, NR3C1, CELA1, H3-3A, H3-4, FGF1, CDH1, CSF2,
NTS, H3C13, H3-5, UBXN11, SLC22A8, TBCE, CLCN2, FGFR2, ATP6V0A4, AR, SPCS2, MPO, DNTTIP2, SLC8A1, PPARGC1A, CALCA, H3C12, ATP2B3, MXD3, SLC3A1, IGFBP2, TSC2, ACVR2A, HP, ITPR1,
ADGRG2, PRTN3, CSF3, CYP2D6, AHR, OXA1L, MB, FST, FLNA, ADRB2, ATRX, CELA3B, CRTAP, PAX1, GFRA1, IRS1, WNT1, MMP2, TOR1A, SLC7A9, DNTT, IL7, CDX2, OXT, TCEA3,
SLC22A12, SLC2A4, PIK3C2A, SLC26A1, KITLG, NPHS2, GJA1, THBD, SMAD9, KLHL3, MDM2, APOC2, FOXO1, OSTM1, CYP11A1, APOC3, CD40, TLR2, WNT5A, MYORG
